Disease: thyroid gland carcinoma
Species: Drosophila melanogaster
Database: Alliance of Genome Resources disease annotations
Description: A thyroid gland cancer that has material basis in epithelial cells.
Identifier: DOID:3963
Synonyms: thyroid carcinoma; thyroid carcinomas; thyroid head and neck cancer
Parent terms: is a thyroid cancer; is a carcinoma
Child terms with annotated genes: anaplastic thyroid carcinoma (1); thyroid gland adenocarcinoma (30); medullary thyroid carcinoma (1)
Evidence codes: IEA electronic annotation

Associated genes (10):
- Vha16-2 (Vacuolar H[+] ATPase 16kD subunit 2): implicated via orthology, IEA based on ATP6V0C (Hsa)
- Vha16-4 (Vacuolar H[+] ATPase 16kD subunit 4): implicated via orthology, IEA based on ATP6V0C (Hsa)
- shg (shotgun): marker via orthology, IEA based on CDH5 (Hsa)
- Ptp10D (Protein tyrosine phosphatase 10D): marker via orthology, IEA based on PTPRB (Hsa)
- hiw (highwire): marker via orthology, IEA based on MYCBP2 (Hsa)
- Ptp4E (Protein tyrosine phosphatase 4E): marker via orthology, IEA based on PTPRB (Hsa)
- Vha16-3 (Vacuolar H[+] ATPase 16kD subunit 3): implicated via orthology, IEA based on ATP6V0C (Hsa)
- Pvr (PDGF- and VEGF-receptor related): marker via orthology, IEA based on FLT1 (Hsa), FLT4 (Hsa), KDR (Hsa)
- Vha16-1 (Vacuolar H[+] ATPase 16kD subunit 1): implicated via orthology, IEA based on ATP6V0C (Hsa)
- Vha16-5 (Vacuolar H[+] ATPase 16kD subunit 5): implicated via orthology, IEA based on ATP6V0C (Hsa)

Further genes annotated to more specific terms (31):
- arm (armadillo)
- Cat (Catalase)
- CatB (Catalase B)
- CG11779 (uncharacterized protein)
- CG32409 (uncharacterized protein)
- CG8064 (uncharacterized protein)
- CycD (Cyclin D)
- fs(1)h (female sterile (1) homeotic)
- Mipp1 (Multiple inositol polyphosphate phosphatase 1)
- Mipp2 (Multiple inositol polyphosphate phosphatase 2)
- Myc (Myc)
- ND-B16.6 (NADH dehydrogenase (ubiquinone) B16.6 subunit)
- p53 (p53)
- pan (pangolin)
- Pc (Polycomb)
- Pka-R1 (Protein kinase, cAMP-dependent, regulatory subunit type 1)
- Prosbeta1 (Proteasome beta1 subunit)
- Pten (Phosphatase and tensin homolog)
- Raf (Raf oncogene)
- RapGAP1 (Rap GTPase activating protein 1)
- Ras85D (Ras oncogene at 85D)
- Ret (Ret oncogene)
- run (runt)
- RunxA (Runt related A)
- RunxB (Runt related B)
- scro (scarecrow)
- tefu (telomere fusion)
- Tm2 (Tropomyosin 2)
- trr (trithorax-related)
- usp (ultraspiracle)
- XRCC1 (XRCC1)
